beta-aspartyl-peptidase activity
Canis lupus familiaris, Gene Ontology annotations

Catalysis of the cleavage of a beta-linked aspartic residue from the N-terminus of a polypeptide.

Identifier: GO:0008798
Parent terms: is a omega peptidase activity; is a threonine-type peptidase activity
Aspect: molecular function
Evidence codes: IEA electronic annotation

Genes annotated directly (1):
- ASRGL1 (asparaginase and isoaspartyl peptidase 1): enables, IEA
